# Clu

Organism: Mus musculus
Source: miEAA, miRTarBase mature

microRNAs (2):
mmu-miR-15a-5p, mmu-miR-301b-3p
